Organism: Mus musculus
Source: miEAA, miRPathDB GO Molecular function mature

microRNAs (20):
mmu-miR-1224-5p, mmu-miR-148b-3p, mmu-miR-152-3p, mmu-miR-1960, mmu-miR-1968-5p, mmu-miR-291a-5p, mmu-miR-291b-5p, mmu-miR-3058-5p, mmu-miR-3074-1-3p, mmu-miR-3077-3p, mmu-miR-328-3p, mmu-miR-331-3p, mmu-miR-335-5p, mmu-miR-3475-3p, mmu-miR-378a-3p, mmu-miR-409-3p, mmu-miR-486a-5p, mmu-miR-486b-5p, mmu-miR-493-3p, mmu-miR-673-3p

microRNA set: peptide binding
